phosphoribosylaminoimidazolecarboxamide formyltransferase activity
Bos taurus, Gene Ontology annotations

Catalysis of the reaction: 10-formyltetrahydrofolate + 5'-phosphoribosyl-5-amino-4-imidazolecarboxamide = tetrahydrofolate + 5'-phosphoribosyl-5-formamido-4-imidazolecarboxamide.

Identifier: GO:0004643
Parent terms: is a hydroxymethyl-, formyl- and related transferase activity
Aspect: molecular function
Evidence codes: IBA biological aspect of ancestor; IEA electronic annotation; ISS sequence or structural similarity

Genes annotated directly (1):
- ATIC (5-aminoimidazole-4-carboxamide ribonucleotide formyltransferase/IMP cyclohydrolase): enables, IEA; ISS; IBA
